hsa-miR-628-3p
Homo sapiens, DIANA-TarBase v9

Targets supported by Chimeric fragments (3):
RCC2 TENT2 ZIC5

Targets supported by HITS-CLIP (170):
ABCA3, ACSL3, ADAM23, ADGRL3, ADNP, ALKBH1, ALKBH7, ANKRD36C, AP2B1, ARF6, ARID4B, ARID5B, ARPC1A, ATP2A2, ATP6V0C, BIRC6, BMPR2, C3, CAND1, CCDC6, CCNT2, CFAP206, CHTF8, CIRBP, CLUH,
CNKSR2, CPEB4, CSE1L, CSMD3, CSNK2A1, DCHS1, DERPC, DMXL2, DPY19L4, DST, DYNC1H1, EEF1B2, EEIG2, EIF4G3, ENSG00000197991, ENSG00000213204, ENSG00000260272, ENSG00000267228, ENSG00000270149, ENSG00000283761, ENSG00000284292, ENSG00000291303, ERBB2, ERC2, ESCO1,
F11R, FAM135A, FBN1, FER, FLI1, FOXN2, FSD1L, GGPS1, GMPS, GPR155, GSPT1, HDAC4, HDHD2, HOMER1, HYAL3, IGF1R, JAZF1, LAMA4, LARP1, LGI1, LRIG2, LRRN3, MACF1, MAGED2, MAP1B,
MBTD1, MCUR1, MDN1, MED13, MICAL3, MLLT10, MRPL1, MTFMT, MTMR4, MYO16, NAXD, NBEA, NCOA6, NECTIN3, NEGR1, NLK, OGT, PARP14, PCDH20, PCDHA1, PCDHA10, PCDHA11, PCDHA12, PCDHA13, PCDHA2,
PCDHA3, PCDHA4, PCDHA5, PCDHA6, PCDHA7, PCDHA8, PCDHA9, PCDHAC1, PCDHAC2, PCDHGB5, PER3, PIAS2, PIK3R4, PITPNM3, PLXNC1, POGLUT2, PPP3CA, PPP3CB, PRDM8, PRDX5, PRKDC, PRPF40A, PSMD10, PSMD11, PTAR1,
PTPRZ1, RAB10, RAB11FIP4, RAB6A, RALGAPB, RANBP6, RBM27, RBM27-POU4F3, RBP1, RORB, RPS6KA5, RSBN1, SBF2, SCAI, SEC24A, SEMA6A, SERPINA1, SERPINE2, SGPP1, SIK2, SLC22A23, SLC30A9, SLC5A3, SLC71A1, SOS2,
SPTBN1, TBCE, TM9SF2, TMEM135, TMEM33, TNPO1, TRIM33, TTL, TTR, TXNDC11, UHMK1, VPS13A, VTA1, YBX1, ZFHX4, ZNF106, ZNF138, ZNF654, ZNF724, ZYG11B

Targets supported by HITS-CLIP, PAR-CLIP (5):
CREBBP, KRAS, PPP1CC, PTGES3, TAOK1

Targets supported by PAR-CLIP (157):
WEE1, LARS1, ZNF107, SFXN1, PTPN12, IRS4, GPR180, CEP97, KRIT1, PRKRA, TRAPPC1, RRN3, STAT5B, YTHDF2, DYNC1LI2, ZNF714, ZBTB10, ZNF254, PPP1R12A, GTF2A1, PSMB2, ZDHHC21, YWHAG, KMT2A, XPNPEP3,
LZIC, ZNF429, GTF2B, ZFP36L1, RTL10, CNOT1, SLC30A7, EMC2, LNPEP, ZNF721, NKRF, CDKL5, POU4F3, PSME4, RBM26, ERLIN2, ZNF678, MBNL1, PPP1R9B, ARL5B, OSBPL11, KIAA1586, RPL11, ACBD5, HMGB2,
SHLD3, MTMR2, SAP30L, SERP1, RPAP1, TPST1, CRK, ZNF180, RORA, ZC3H12C, POMP, MYO1D, ZNF800, REV3L, GORASP2, CAPZA2, GOLM2, MARS2, SPRED2, MBNL2, NUP205, GGNBP2, KLHL27, MSRA, COPA,
SARAF, PLEKHA2, ZNF682, AKAP10, AMD1, PLK3, CTNNA1, SENP7, TRIM29, ZNF730, GFI1, SLC7A1, LMAN1, TNRC6A, PREB, CEP350, IQSEC1, MSI2, ENSG00000263020, CHD1, ZNF207, H1-4, NAA50, CHAC1, TRAPPC3,
BBX, TJAP1, MAP3K2, MYLIP, ZMYM5, TMPO, CLPX, RBL2, MAF, PDCD6IP, RABEP1, USP38, WNK1, RAB14, ARHGEF12, TMTC3, LGR4, DICER1, UBE2E2, POP5, SINHCAF, RDX, NUP155, CHD7, FNBP4,
HNRNPUL2, CRYBG1, TNFSF13B, TAF9, RNF213, FAM120C, XPO6, ZBTB38, ZNF92, TMTC4, KIF22, MT-ATP6, CDK7, ATP11B, LIN28B, ARL8B, KLHL15, UBE2E1, BTRC, CCNT1, UHRF2, PDZD8, LRCH1, UBP1, TNRC6B,
CNIH1, POPDC1, RNF141, FCHO2, TOX4, DCTD, ZNF728

Targets supported by qCLASH (2):
ITGB8, MT-ND4
